Organism: Homo sapiens
Source: miEAA, NPInter mature

microRNAs (4):
- hsa-miR-33a-3p
- hsa-miR-33b-3p
- hsa-miR-330-3p
- hsa-miR-299-3p

microRNA set: AC073283.4
